Organism: Danio rerio
Source: Gene Ontology annotations
Aspect: biological process
Evidence codes: IMP mutant phenotype

Genes annotated directly (2):
- invs (inversin): acts upstream of or within, IMP PMID:12872123
- stil (STIL centriolar assembly protein): acts upstream of or within, IMP PMID:12006978

Further genes annotated to more specific terms (14):
- ankrd11 (ankyrin repeat domain 11)
- crispld2 (cysteine rich secretory protein LCCL domain containing 2)
- cyp26b1 (cytochrome P450 family 26 subfamily B member 1)
- grhl3 (grainyhead like transcription factor 3)
- jag1b (jagged canonical Notch ligand 1b)
- kat6a (lysine acetyltransferase 6A)
- notch2 (notch receptor 2)
- pitx2 (paired-like homeodomain 2)
- smarcal1 (SWI/SNF related, matrix associated, actin dependent regulator of chromatin, subfamily a-like 1)
- specc1 (sperm antigen with calponin homology and coiled-coil domains 1)
- specc1la (sperm antigen with calponin homology and coiled-coil domains 1-like a)
- tcf7l1a (transcription factor 7 like 1a)
- trim71 (tripartite motif containing 71, E3 ubiquitin protein ligase)
- wnt5b (wingless-type MMTV integration site family, member 5b)

GO term: body morphogenesis
The process in which the anatomical structures of the soma are generated and organized.
Identifier: GO:0010171
Parent terms: is a anatomical structure morphogenesis
Child terms with annotated genes: embryonic body morphogenesis (4); head morphogenesis (10)
